# ZHX2 (zinc fingers and homeoboxes 2)

Organism: Homo sapiens
Source: ChEA3 tissue library, colon
Content: genes co-expressed with the factor in samples of this tissue

Co-expressed genes (300):
RASSF5, IKZF1, LPXN, DOCK2, ARHGEF6, HLA-DOB, LY86, BTK, PTPRC, HCLS1, INPP5D, WIPF1, POU2F2, RUNX3, CD53, UCP2, CD4, GPR132, BTN2A2, CD180, FCHSD2, PARVG, DAPP1, PRKCB, HLA-DOA,
CD72, ARHGDIB, CCR7, THEMIS2, SP140, LCP1, HVCN1, SEMA4D, MOB3A, FCRLA, DOCK8, ARHGAP25, IL16, PIK3R5, MRTFA, P2RY8, TNFSF8, FGD2, LCP2, LAPTM5, EVI2A, EVI2B, FYB1, FCMR, CXCR4,
SEPTIN6, CD48, SNX20, ADCY7, HLA-DMB, BCL6, SLA, SP110, WAS, SPOCK2, CD2, NFATC2, AKNA, CD300A, CARD11, NCKAP1L, JAK3, ETS1, ADA2, LAT2, SASH3, PIK3AP1, CD37, BTLA, PTPN6,
IL10RA, STAT5A, RCSD1, ARHGAP30, PREX1, CELF2, CXCR5, RASSF2, DOCK10, ST8SIA4, SEMA4A, ITGA4, HLA-DRA, SSH2, SRGN, IPCEF1, CCR5, DUSP22, TAGAP, ITGB7, PPM1M, PTAFR, IFI16, MYO1G, APBB1IP,
PLCB2, GMFG, CYLD, HLA-DMA, RHOH, ITGAL, STAP1, VAV1, PNRC1, CD28, DOK3, TLR6, GPSM3, PACS1, FCGR2B, FAM78A, EVL, HLA-DPB1, LILRB1, SMAP2, LYN, CD3D, MS4A1, CD19, TMC8,
TNFRSF1B, PAX5, SUSD3, CYBB, CYRIA, IRF2, KCNAB2, ACAP1, ITGAX, CD6, HLA-DRB1, PHF21A, CD79B, WDFY4, HLA-DQB1, LTB, FCRL3, SH2B2, NRROS, BTN3A3, BTN3A1, BIN2, LSP1, CERKL, FMNL1,
CD40LG, ARHGAP9, TRBC1, LIMD2, STX11, RASAL3, MAP4K1, TRBC2, TBXAS1, GPR171, PPP1R18, CLEC2D, SAMHD1, SLAMF6, AC013264.1, CD22, KLHL6, SEPTIN1, JAML, NLRP1, LCK, CSF2RB, IRF8, P2RX5, ALOX5,
FCRL1, CCR2, RIN3, RUBCN, RP11-75L1.2, IL2RB, PIK3CG, GIMAP4, SLC15A3, RAC2, TRAC, PIK3CD, P2RY13, CPNE5, PILRA, GIMAP7, GBP2, NINJ1, DEF6, NAMPTP1, STAT5B, CDC42SE1, ITGAM, CBFA2T3, SLAMF1,
TLE3, STAT4, IFI30, TASL, IRAG2, ST6GAL1, CLEC4A, CORO1A, VAMP1, FERMT3, RASGRP2, IL7R, CD86, PSTPIP1, LILRA1, GNGT2, PLXNC1, ARHGAP45, FNBP1, IGHD, RAPGEF1, CLEC2B, SLC12A6, IQSEC1, TRAT1,
ARHGEF1, TRAF1, PDE7A, SPI1, CLEC17A, CD300LB, ITGB2, CLEC7A, GAB3, TBC1D10C, TLR2, TLR8, CNPY3, CD1D, FKBP15, DOCK11, LINGO3, DPEP2, LILRB2, CCR6, RGS19, UBAP1, CNTRL, CD300C, CIITA,
RHOG, CHST2, CYTH4, HLA-DRB4, HRH2, TRAF3IP3, TIGIT, ARL4C, DENND4B, LST1, RGS14, FCER2, SIPA1, RGS18, CRTC2, HCK, TMC6, C16orf54, FES, DTX1, GAPT, MSL3, IL21R, LYST, ARHGEF3,
TRAV12-2, ADAM8, STK10, TREML2, RASGRP1, DOK2, VSIR, TRIB2, PLEKHO2, FYN, ADGRE5, IRF1, TRBV6-6, ADGRG5, SIRPB1, KDM6B, PRMT2IP, RHBDF2, PIK3IP1, PDCD1, SIGLEC9, SNN, GRAP2, ARAP1, ARRB2
